M15.101
Homo sapiens, BloodGen3 blood transcription modules

Module aggregate: A3
Method: co-expression across 16 blood transcriptome conditions

Genes (18):
- ZNF239 (zinc finger protein 239)
- CCDC136 (coiled-coil domain containing 136)
- CCDC191 (coiled-coil domain containing 191)
- ZSCAN21 (zinc finger and SCAN domain containing 21)
- SFT2D3 (SFT2 domain containing 3)
- OR2A9P (olfactory receptor family 2 subfamily A member 9 pseudogene)
- CDK20 (cyclin dependent kinase 20)
- ANKRD16 (ankyrin repeat domain 16)
- NGDN (neuroguidin)
- ZBTB25 (zinc finger and BTB domain containing 25)
- CIITA (class II major histocompatibility complex transactivator)
- ZNF540 (zinc finger protein 540)
- MSX2P1 (msh homeobox 2 pseudogene 1)
- PI16 (peptidase inhibitor 16)
- ZIK1 (zinc finger protein interacting with K protein 1)
- FMNL3 (formin like 3)
- RAD17 (RAD17 checkpoint clamp loader component)
- EDAR (ectodysplasin A receptor)
